Organism: Homo sapiens
Source: Harmonizome dataset GeneRIF Biological Term Annotations
Set type: biological term
Association: gene-biological term associations from literature-supported statements describing functions of genes
Measurement: association by literature curation

Genes (26):
A4GALT AGT AGTR1 CRP CST3 DPP4 G6PD GBA1 GLA ICAM1 IL6 KCNN4 LAMP1 LAMP2 MPO NAGA NAIP NOS2 NOS3 NPPB PON1 SELE UMOD VCAM1 VDR
VEGFA

Set: fabry
